Cancer cell, Undefined, Non-Hodgkin's Lymphoma
Homo sapiens, CellMarker 2.0

Cell Ontology: CL:0001064
Papers: Identification of human lymphoma cells by antisera to malignancy-associated nucleolar antigens. Blood 1984 (PMID 6365200)
Tissue: Undefined
Condition: Non-Hodgkin's Lymphoma

Marker genes (1):
- HMNA: experiment (PMID 6365200)
